Gene set: MELK
Species: Homo sapiens
Database: Enrichr library BioPlex 2017
Set type: proteins that physically interact with the named protein or belong to its complex
Resource: http://bioplex.hms.harvard.edu/

Genes (12):
CD79B, HAVCR2, IL13RA2, MLST8, P4HA2, PCDHGA5, PLAUR, PROZ, RHPN1, SNX21, SPACA1, ZNG1A
